Organism: Mus musculus
Source: Mouse Genome Informatics, Mammalian Phenotype annotations of single-gene genotypes

Genes whose perturbation gives this phenotype (6):
- Stac3 (SH3 and cysteine rich domain 3): Stac3<tm1a(KOMP)Wtsi>/Stac3<tm1a(KOMP)Wtsi> PMID:23818578
- Tgfb2 (transforming growth factor, beta 2): Tgfb2<tm1Doe>/Tgfb2<tm1Doe> PMID:9217007
- Tgfbr3 (transforming growth factor, beta receptor III): Tgfbr3<tm1Stv>/Tgfbr3<tm1Stv> PMID:12773577
- Hoxc10 (homeobox C10): Hoxc10<tm1Emca>/Hoxc10<tm1Emca> PMID:19623272; Hoxc10<tm1Emca>/Hoxc10<+> PMID:19623272
- Mstn (myostatin): Mstn<tm1Sjl>/Mstn<tm1Sjl> PMID:12704695
- Gsc (goosecoid homeobox): Gsc<tm1Pgr>/Gsc<tm1Pgr> PMID:9533949

Phenotype: abnormal trochanter morphology
any structural anomaly of the bony prominences near the upper extremity of the femur; there are two in human (greater and lesser trochanters) and three in many other mammalian species (greater, lesser and third); these normally serve as attachment points for hip and thigh muscles
Identifier: MP:0004627
Parent terms: is a abnormal femur morphology
